# Deaf Mutism

Organism: Homo sapiens
Source: DisGeNET, all sources
Class: Disease or Syndrome

Score 0.3 or more (20):
JAG1 AK2 BDNF CACNA1D GJB2 GJB3 SMAD4 MITF NR4A2 PAX3 POLD1 CDC14A OTOF CLDN14 PCDH15 ESPN SERAC1 TMTC2 SLC26A5 PJVK

UMLS: C4082305
